Gene group: Diacylglycerol kinases (DGK)
Species: Drosophila melanogaster
Database: FlyBase gene groups
Identifier: FBgg0000637
Parent terms: subgroup of Lipid kinases (LK)

Members (6):
Dgkepsilon, CG34384, rdgA, Dgk, Mulk, CG31140
